Organism: Mus musculus
Source: miEAA, miRWalk GO mature

microRNAs (3):
- mmu-miR-124-3p
- mmu-miR-130a-3p
- mmu-miR-145a-5p

microRNA set: GO2000020 positive regulation of male gonad development
